MIER2 (Homo sapiens): relations recorded in curated interaction databases

MIER2 interacts with ACAD11 (IntAct/BioGRID) [PMID 26186194, 28514442, 33961781]; AGAP1 (IntAct/BioGRID) [PMID 26186194, 28514442, 33961781]; AGAP3 (IntAct/BioGRID) [PMID 26186194, 28514442, 33961781]; BRCA2 (BioGRID) [PMID 26186194]; C16orf87 (IntAct/BioGRID) [PMID 28514442, 33961781]; CDYL (IntAct/BioGRID) [PMID 21258344, 26186194, 28514442, 33961781]; CFTR (IntAct) [PMID 35156780]; CYBRD1 (IntAct/BioGRID) [PMID 28514442, 33961781]; DBF4B (IntAct) [PMID 31515488]; E2F6 (IntAct/BioGRID) [PMID 26186194, 28514442, 33961781]; EHMT1 (IntAct/BioGRID) [PMID 26186194, 28514442, 33961781]; EHMT2 (IntAct/BioGRID) [PMID 26186194, 28514442, 33961781]; H3C1 (BioGRID) [PMID 36089195]; H3C10 (BioGRID) [PMID 36089195]; H3C11 (BioGRID) [PMID 36089195]; H3C12 (BioGRID) [PMID 36089195]; H3C2 (BioGRID) [PMID 36089195]; H3C3 (BioGRID) [PMID 36089195]; H3C4 (BioGRID) [PMID 36089195]; H3C6 (BioGRID) [PMID 36089195]; H3C7 (BioGRID) [PMID 36089195]; H3C8 (BioGRID) [PMID 36089195]; HDAC1 (IntAct/BioGRID) [PMID 23752268, 26186194, 28514442, 33961781]; HDAC2 (IntAct/BioGRID) [PMID 21258344, 26186194, 28514442, 30737378, 33961781]; IL16 (IntAct/BioGRID) [PMID 32296183].
MIER2 interacts with IQGAP2 (BioGRID) [PMID 33961781]; JPH1 (BioGRID) [PMID 26186194]; L3MBTL2 (IntAct/BioGRID) [PMID 26186194, 28514442, 33961781]; MAD2L1 (BioGRID) [PMID 33961781]; MCRS1 (IntAct/BioGRID) [PMID 32296183]; MGA (IntAct/BioGRID) [PMID 26186194, 28514442, 33961781]; NDN (IntAct/BioGRID) [PMID 24722188, 26871637]; PCGF6 (IntAct/BioGRID) [PMID 26186194, 28514442, 33961781]; PEX14 (IntAct/BioGRID) [PMID 26186194, 28514442, 33961781]; PHLDB3 (IntAct/BioGRID) [PMID 26186194, 28514442]; PLD1 (IntAct/BioGRID) [PMID 26186194, 28514442, 33961781]; PLK1 (BioGRID) [PMID 26186194, 33961781]; RNF2 (BioGRID) [PMID 26186194]; SIN3A (IntAct/BioGRID) [PMID 26186194, 28514442, 33961781]; TFDP1 (IntAct/BioGRID) [PMID 26186194, 28514442, 33961781]; TUBA4A (IntAct/BioGRID) [PMID 28514442]; TYK2 (BioGRID) [PMID 26186194]; USP11 (IntAct/BioGRID) [PMID 26186194, 28514442, 33961781]; WIZ (IntAct/BioGRID) [PMID 26186194, 28514442, 33961781]; ZNF318 (BioGRID) [PMID 26186194]; ZNF644 (IntAct/BioGRID) [PMID 26186194, 28514442, 33961781].